Organism: Homo sapiens
Source: Enrichr library Orphanet Augmented 2021
Set type: genes associated with a disease
Resource: http://www.orphadata.org/

Genes (101):
AAR2 ABT1 ADPRS AEN AFG2B ALKBH1 BNIP1 BORA BRMS1 BYSL C11orf98 C18ORF21 CDC123 CDCA4 CHCHD1 CLP1 CYB561D2 DCPS DDX28 DDX39A DUS2 DUSP12 EIF3D EIF4A3 EIF6
FADD FKBPL GEMIN7 GPATCH3 GPN1 HARBI1 INTS9 JAGN1 KATNA1 KTI12 LRR1 MAD2L1BP MAGOH MAIP1 MED27 MED30 METTL18 METTL23 MGAT2 MMADHC MRM3 MRPL16 MRPL44 MTFP1 NAIF1
NHEJ1 NIP7 NIPA2 NOP10 NRBF2 NUBP1 NXT1 PHF5A POLR1H POLR2G PPIH PRPF4 PSMA1 PSMA5 PSMB3 PSMD13 PUS3 RAE1 RAMAC RNF113A RPF1 SEC61B SERTAD3 SF3B6 SLC61A1
SMG8 SNRNP40 SNRPB SS18L2 TBCC TEN1 TFB2M THAP1 THOC6 TIMM10 TMEM208 TOE1 TRIAP1 TRMT10C TXNDC12 UQCC4 VPS25 WDR53 WRAP53 YARS2 YRDC ZBTB9 ZC3HC1 ZNF408 ZNF581
ZNF622

Gene list: Pontocerebellar hypoplasia type 10 ORPHA:411493
